# MP:0008770 decreased survivor rate

Organism: Mus musculus
Source: Enrichr library MGI Mammalian Phenotype 2017
Set type: genes associated with a phenotype

Genes (160):
Lpin1 Igf2bp1 Gata2 Ndn Smarca4 Cpeb4 Mcph1 Lgr4 Myl1 Col4a3 Ddr2 Trim21 Itsn1 Lmna B3gnt5 Crim1 Gabra2 Coil Krt14 Myh10 Ebp Glg1 Srebf1 Prmt3 Zfp42
Ntf3 Bmp2 Ehmt1 Hoxb4 Id2 Rhobtb3 Ptk2 Smpd3 Gnptab Fbxw8 Mta2 Nos2 Nfatc3 Orai1 Daam1 Rai1 Rtl1 Magoh Ccn3 Ptger4 Hyal2 Aebp1 Pdlim5 Eif3c Hs6st1
Sp6 Alkbh1 Avil Spns2 Meg3 Srrm4 Rarg Atf5 Npr2 Sirt1 Egln3 Dab1 Slc33a1 Gnas Camk2a Klf3 Apaf1 Fut8 Brca2 Nos3 Pmp22 Gdf3 Trp53 Nlrp3 Ntan1
Prox1 Abl1 Serpina10 Tlx2 Nfe2 Rbm47 Vegfa Kit Slitrk1 Pclo Igf1 Tyr Kitl Prss8 Lhx3 Reln THUMPD3-AS1 Zmpste24 Szt2 Tmco1 Syne1 Msh2 Clic4 Flnb Masp1
Ace Tsix Selenop Esrrg Plagl1 Dnm3os Ptpn11 Kcmf1 Cap2 Rigi Ranbp9 Mmut Cby1 Lfng Dact1 Tal1 Sav1 Meox2 Creb1 Ppargc1b Cnr1 Scn4a Foxb1 Mitf Traf6
Gap43 Gapdh Herc1 Sema3a Pgap1 Col5a2 Ash1l Ndrg2 Chd2 Cntnap1 Ackr3 Ptgs2 Gldc Igf2r Slc4a1 Agpat2 Col7a1 Idua Gata1 Hes7 F2r Grid2 Cyp11a1 Baiap2 Ryr2
Brca1 Hdac2 Kcnj6 Nr3c1 Adam17 Ache Wwox Cacna2d2 Cacna1a Supv3l1
